# HOXA2-22223247-E11.5 EMBRYO-MOUSE

Organism: Mus musculus (genes given as human orthologs)
Source: Harmonizome dataset ChEA Transcription Factor Binding Site Profiles
Set type: transcription factor binding site profile
Association: gene-transcription factor binding site profile associations from low-throughput or high-throughput transcription factor functional studies
Measurement: association by data aggregation

Genes (35):
HOXA1, QKI, BLOC1S5, MEIS1, ZFHX4, ARHGAP18, DEPP1, KAT6B, NGDN, MYNN, CHL1, PDGFRA, SEPHS1, KIAA1755, H2BC3, BAALC, H2BC26, MED19, RSBN1, ASB4, CD247, TSHZ1, HMMR, PLEKHH2, PDPK1,
MIEF1, FREM1, LIN28B, ABCA8, H2AC8, IDH2, OTX1, CCDC32, POLR1H, TUBB4B

Study: PMID:22223247
